GO term: mediator complex
Species: Arabidopsis thaliana
Database: Gene Ontology annotations
Description: A protein complex that interacts with the carboxy-terminal domain of the largest subunit of RNA polymerase II and plays an active role in transducing the signal from a transcription factor to the transcriptional machinery. The mediator complex is required for activation of transcription of most protein-coding genes, but can also act as a transcriptional corepressor. The Saccharomyces complex contains several identifiable subcomplexes: a head domain comprising Srb2, -4, and -5, Med6, -8, and -11, and Rox3 proteins; a middle domain comprising Med1, -4, and -7, Nut1 and -2, Cse2, Rgr1, Soh1, and Srb7 proteins; a tail consisting of Gal11p, Med2p, Pgd1p, and Sin4p; and a regulatory subcomplex comprising Ssn2, -3, and -8, and Srb8 proteins. Metazoan mediator complexes have similar modular structures and include homologs of yeast Srb and Med proteins.
Identifier: GO:0016592
Synonyms: L mediator complex; Srb-mediator complex
Parent terms: is a nuclear protein-containing complex
Aspect: cellular component
Evidence codes: IBA biological aspect of ancestor; IDA direct assay; IEA electronic annotation; IPI physical interaction; TAS traceable author statement

Genes annotated directly (47):
- AT1G16430 (Surfeit locus protein 5 subunit 22 of Mediator complex): part of, IDA PMID:17560376; IEA; IBA
- AT1G23230 (mediator of RNA polymerase II transcription subunit): part of, IDA PMID:17560376; IBA
- AT1G26665 (Mediator complex, subunit Med10): part of, IDA PMID:17560376; IEA; IBA
- AT1G29580 (mediator of RNA polymerase II transcription subunit): part of, IEA; IBA
- AT2G22370 (mediator of RNA polymerase II transcription subunit): part of, IDA PMID:17560376; IEA; IBA
- AT2G28020 (mediator of RNA polymerase II transcription subunit): part of, IEA
- AT2G28230 (TATA-binding related factor (TRF) of subunit 20 of Mediator complex): part of, IDA PMID:17560376; IEA
- AT2G38250 (Homeodomain-like superfamily protein): part of, IDA PMID:17560376
- AT3G01435 (uncharacterized protein): part of, IDA PMID:17560376; IEA; IBA
- AT3G09180 (mediator of RNA polymerase II transcription subunit): part of, IDA PMID:17560376; IEA; IBA
- AT3G52860 (mediator of RNA polymerase II transcription subunit-like protein): part of, IDA PMID:17560376; IEA; IBA
- AT4G09070 (TATA-binding related factor (TRF) of subunit 20 of Mediator complex): part of, IEA
- AT4G25210 (DNA-binding storekeeper protein-related transcriptional regulator): part of, IDA PMID:17560376
- AT5G02850 (hydroxyproline-rich glycoprotein family protein): part of, IDA PMID:17560376; IEA
- AT5G03220 (Mediator complex, subunit Med7): part of, IDA PMID:17560376; IEA; IBA
- AT5G03500 (Mediator complex, subunit Med7): part of, IDA PMID:17560376; IEA; IBA
- AT5G19480 (mediator of RNA polymerase II transcription subunit): part of, IEA; IBA
- AT5G20170 (RNA polymerase II transcription mediator): part of, IDA PMID:17560376; IEA; IBA
- AT5G42060 (DEK, chromatin associated protein): part of, IDA PMID:17560376
- AT5G63480 (mediator of RNA polymerase II transcription subunit): part of, IDA PMID:17560376; IEA; IBA
- AT5G64680 (mediator-associated protein): part of, IDA PMID:17560376
- BIP1 (heat shock protein 70 (Hsp 70) family protein): part of, IDA PMID:17560376; IEA
- BIP2 (Heat shock protein 70 (Hsp 70) family protein): part of, IDA PMID:17560376; IEA
- BIP3 (Heat shock protein 70 (Hsp 70) family protein): part of, IDA PMID:22021418; IEA
- CCT (RNA polymerase II transcription mediator): part of, IEA
- FIB2 (fibrillarin 2): part of, IDA PMID:17560376
- GYRA (DNA GYRASE A): part of, IDA PMID:17560376
- HAC1 (histone acetyltransferase of the CBP family 1): part of, IPI with MED22B, NRB4, AT1G23230, GCT PMID:33325122
- HAC5 (histone acetyltransferase of the CBP family 5): part of, IPI with MED22B, MED32, NRB4, AT1G16430 PMID:33325122
- MED10A (Mediator complex, subunit Med10): part of, IDA PMID:17560376; IEA; IBA
- MED19A (mediator of RNA polymerase II transcription subunit 19a-like protein): part of, IDA PMID:17560376; IEA; IBA
- MED21 (mediator 21): part of, IDA PMID:17560376; TAS PMID:19286969; IEA; IBA
- MED22B (Surfeit locus protein 5 subunit 22 of Mediator complex): part of, IDA PMID:17560376; IEA; IBA
- MED31 (SOH1 family protein): part of, IDA PMID:17560376; IEA; IBA
- MED32 (mediator of RNA polymerase II transcription subunit-like protein): part of, IDA PMID:17560376; IEA; IBA
- MED6 (RNA polymerase transcriptional regulation mediator-like protein): part of, IDA PMID:17560376; IEA; IBA
- MED8 (mediator subunit 8): part of, IDA PMID:17560376; IEA; IBA
- MED9 (mediator of RNA polymerase II transcription subunit-like protein): part of, IDA PMID:17560376; IEA; IBA
- NRB4 (mediator of RNA polymerase II transcription subunit 15a-like protein): part of, IDA PMID:17560376; IBA
- PFT1 (phytochrome and flowering time regulatory protein (PFT1)): part of, IDA PMID:17560376; IBA
- PRP40A (pre-mRNA-processing protein 40A): part of, IDA PMID:17560376
- RECQL2 (RECQ helicase L2): part of, IDA PMID:17560376; IBA
- REF4 (reduced epidermal fluorescence 4): part of, IDA PMID:17560376; IEA; IBA
- RFR1 (REF4-related 1): part of, IDA PMID:17560376; IEA; IBA
- SDN3 (small RNA degrading nuclease 3): part of, IDA PMID:17560376
- SFR6 (sensitive to freezing 6): is active in, IPI with PFT1 PMID:39824838 | part of, IDA PMID:17560376; IEA; IBA
- SWP (RNA polymerase II transcription mediator): part of, IDA PMID:17560376; IEA; IBA

Genes annotated directly: part of, IBA (6):
- AT1G26660 (Prefoldin chaperone subunit family protein)
- GCT (RNA polymerase II transcription mediator)
- AT5G48630 (Cyclin family protein)
- CDKE;1 (cyclin-dependent kinase E;1)
- AT5G48640 (Cyclin family protein)
- AT2G10440 (mediator of RNA polymerase II transcription subunit)
